# CD40LG

Organism: Homo sapiens
Source: miEAA, NPInter mature

microRNAs (9):
hsa-miR-1234-3p, hsa-miR-1253, hsa-miR-1255a, hsa-miR-1255b-5p, hsa-miR-1275, hsa-miR-149-3p, hsa-miR-3152-3p, hsa-miR-345-5p, hsa-miR-637
